Organism: Homo sapiens
Source: Enrichr library Rummagene transcription factors
Set type: gene sets mined from supplementary tables of open-access papers
Resource: https://rummagene.com/

Genes (17):
- AKR1B1 (aldo-keto reductase family 1 member B)
- CD4 (CD4 molecule)
- CHRM1 (cholinergic receptor muscarinic 1)
- CHRM3 (cholinergic receptor muscarinic 3)
- CHRNB2 (cholinergic receptor nicotinic beta 2 subunit)
- CNR1 (cannabinoid receptor 1)
- GRM1 (glutamate metabotropic receptor 1)
- JUN (Jun proto-oncogene, AP-1 transcription factor subunit)
- NR1H4 (nuclear receptor subfamily 1 group H member 4)
- NR3C1 (nuclear receptor subfamily 3 group C member 1)
- OPRD1 (opioid receptor delta 1)
- OPRK1 (opioid receptor kappa 1)
- OPRM1 (opioid receptor mu 1)
- PTGS1 (prostaglandin-endoperoxide synthase 1)
- PTGS2 (prostaglandin-endoperoxide synthase 2)
- SCN10A (sodium voltage-gated channel alpha subunit 10)
- TACR1 (tachykinin receptor 1)

Gene list: PMC4377576-srep09463.pdf-1-NFKB2 NFKB2
Study: PMC4377576
